Organism: Bos taurus
Source: Gene Ontology annotations
Aspect: biological process
Evidence codes: IEA electronic annotation; ISS sequence or structural similarity

Genes annotated directly (2):
- SIRT1 (sirtuin 1): involved in, IEA
- ALOX15 (arachidonate 15-lipoxygenase): involved in, ISS; IEA

Further genes annotated to more specific terms (9):
FABP5, PLIN5, ASXL2, TWIST1, PTGIS, PAQR3, GPS2, CITED2, ALOX15B

GO term: regulation of peroxisome proliferator activated receptor signaling pathway
Any process that modulates the frequency, rate or extent of the peroxisome proliferator activated receptor signaling pathway.
Identifier: GO:0035358
Synonyms: regulation of peroxisome proliferator activated receptor signalling pathway; regulation of peroxisome proliferator-activated receptor signaling pathway; regulation of PPAR signaling pathway
Parent terms: is a regulation of intracellular signal transduction
Regulates: regulates peroxisome proliferator activated receptor signaling pathway
Child terms with annotated genes: negative regulation of peroxisome proliferator activated receptor signaling pathway (3); positive regulation of peroxisome proliferator activated receptor signaling pathway (6)
